fructose-1-phosphatase activity
Gallus gallus, Gene Ontology annotations

Catalysis of the reaction: beta-D-fructose 1-phosphate + H2O = D-fructose + phosphate.

Identifier: GO:0103026
Parent terms: is a phosphatase activity
Aspect: molecular function
Evidence codes: IEA electronic annotation

Genes annotated directly (1):
- CCDC170 (coiled-coil domain containing 170): enables, IEA
